# neurodegeneration, childhood-onset, with progressive microcephaly

Organism: Homo sapiens
Source: GenCC gene-disease validity submissions

Genes (1):
- DTYMK (deoxythymidylate kinase): strong (autosomal recessive, Labcorp Genetics (formerly Invitae)) PMID:31271740 PMID:34918187; strong (autosomal recessive, PanelApp Australia) PMID:31271740 PMID:34918187

Identifier: MONDO:0859241
